Transcription factor: ZNF334 (zinc finger protein 334)
Species: Homo sapiens
Database: ChEA3 tissue library, pancreas
Content: genes co-expressed with the factor in samples of this tissue

Co-expressed genes (300):
RBM5, PCGF3, ZNF663P, AMT, ZNF266, DCAF5, DNAAF9, TTLL3, POGZ, LRRC37A2, LUC7L, CPT1C, NKTR, COL6A4P2, MATCAP1, AHSA2P, STK36, RP5-981L23.2, RP13-104F24.1, RP13-104F24.3, ZNF154, INTS3, DMAP1, ZNF862, ATAT1,
ACCS, SCAPER, GABBR1, ABCD4, CCNL2, ZNF518A, RBM6, SYNRG, FARP1, KIAA0319L, ECHDC2, RP11-206L10.2, NAIP, ZMAT1, ZNF528, CDRT4, TMEM74B, ZNF135, SETD5, ZNF320, COLQ, NFATC4, SELENBP1, GTF2IP12, NISCH,
CUL9, GRIPAP1, NUMB, ZNF827, WBP1, RP11-274B21.2, GTF2IP20, DMTF1, TIA1, RBPMS, ATG16L2, CDK5RAP3, EPOR, ZNF69, LMBR1L, HDAC6, CHKB, RABL2A, CYP51A1P3, NYNRIN, HERC2P2, KIAA1217, CLK2, NEIL1, PNISR,
NSUN7, AP1G2, ANKRD10, PADI1, GPR37, LRRC37A3, ZNF608, GAL3ST4, ZNF76, IFFO1, GGT7, RAB11FIP1P1, CHD3, STARD3, KRTAP21-1, AGAP6, HPS4, KLC4, SLC17A4, STAT2, RASSF4, ZNF83, RP11-927P21.5, NSUN5P1, PLXNB1,
VPS39, TMEM198B, UVSSA, TTC21A, WDR86, CALCOCO1, SPDYE16, TTC3, REC8, SEC31B, RGL3, BDH2, IL11RA, AKAP9, WDR6, SYNGAP1, RGL2, SCTR, MAGED4B, PLEKHH1, PGBDF, PCBP4, CBFA2T2, RP11-419C5.2, FNBP4,
FCHSD1, ZKSCAN1, DMRT2, RP11-484D2.3, YES1P1, CCDC24, RABL2B, MAN2C1, CRIPAK, PIP4K2B, APBB3, OSBPL9P4, MAGI1, PTOV1, DRC4, MTMR9LP, ZSWIM8, MSH5, SLC49A3, AC091069.1, GPR173, PCED1A, FAM193B, BAZ2B, PRPF40B,
ZNF337, MUM1, NOL4L, OSBPL2, DIP2A, DNMT3A, PLXNA3, CACNB3, PATJ, SHC2, MYO6, TMEM175, KANSL1, ANKZF1, RP11-949J7.8, GOLGA8B, RSRP1, CICP14, IFT172, SLC25A29, OBSL1, ST8SIA2, CTD-2218K11.3, ARL17B, UNC5CL,
RP11-384K6.6, CCDC198, PI4KAP2, DNASE1, TSPAN14, BPTF, PDXK, ST6GALNAC4P1, CFAP410, CAPN3, TSPOAP1, SRSF11, GRB7, CLUHP3, L3MBTL1, MUC4, SLC25A27, COL9A2, ABCC10, TTC17, TLE2, ACIN1, ZNF662, ZNF532, NPIPB3,
KIF12, AGAP9, FGFR3, CCDC57, TNRC6C, CEACAM19, CSAD, CA4, WSB1, AGER, MKNK1, CHD7, NAA40, DDAH2, LRCH4, SRRM2, RP11-106M3.2, PILRB, ADAMTS10, TUBG2, PLXDC1, SMARCC2, SLC11A1, FAM114A1, KCNH8,
CUL7, CROCC, EPS8L2, DDX17, CABP4, MLLT6, C20orf204, PIGG, PRSS22, PDE6B, ATG4B, PHYKPL, TMUB2, RP4-718P11.1, SENP7, SH3GLB2, AC079781.8, TMPRSS4, SIDT2, GALT, STRADA, NBEAL2, FAM20A, WDR91, AKAP8L,
ITGA8, TMEM184A, TRAK1, SEMA6A, RNF183, PNPLA7, AC007000.10, TBC1D3L, ZNF618, ARFGAP1, KCNJ5, ERC2, GGA1, FGF17, PLEKHM1P1, TTLL7, LSAMP, FCF1P10, LINC02210, MZF1, NDRG2, RECQL5, RAB17, CLSTN3, NPIPB5,
LTO1P1, ZNF692, ONECUT2, RP5-966M1.6, PABPN1, MT-ND6, PGGHG, MAP3K12, PLA2G6, PYROXD2, SUMO4, FAM157A, TNRC6A, SYT6, TTLL6, MXD4, LAMB1, LY6G5B, SLC22A23, ZNF321P, SLC35E2B, RNPC3, NBPF11, MEIS1, EZH1
